Organism: Homo sapiens
Source: miEAA, KEGG mature

microRNAs (1234):
hsa-let-7a-3p, hsa-let-7a-5p, hsa-let-7b-3p, hsa-let-7b-5p, hsa-let-7c-5p, hsa-let-7d-5p, hsa-let-7e-5p, hsa-let-7f-1-3p, hsa-let-7f-2-3p, hsa-let-7f-5p, hsa-let-7g-3p, hsa-let-7g-5p, hsa-let-7i-5p, hsa-miR-1-3p, hsa-miR-100-3p, hsa-miR-100-5p, hsa-miR-101-3p, hsa-miR-101-5p, hsa-miR-103a-3p, hsa-miR-106a-5p, hsa-miR-106b-5p, hsa-miR-107, hsa-miR-10a-3p, hsa-miR-10a-5p, hsa-miR-10b-3p,
hsa-miR-10b-5p, hsa-miR-1178-3p, hsa-miR-1183, hsa-miR-1185-1-3p, hsa-miR-1185-2-3p, hsa-miR-1199-5p, hsa-miR-1200, hsa-miR-1204, hsa-miR-1207-3p, hsa-miR-1208, hsa-miR-122-5p, hsa-miR-1225-3p, hsa-miR-1226-3p, hsa-miR-1226-5p, hsa-miR-1227-3p, hsa-miR-1231, hsa-miR-1233-3p, hsa-miR-1233-5p, hsa-miR-1234-3p, hsa-miR-1236-3p, hsa-miR-1237-3p, hsa-miR-1238-5p, hsa-miR-124-3p, hsa-miR-1244, hsa-miR-1245a,
hsa-miR-1246, hsa-miR-1247-3p, hsa-miR-1248, hsa-miR-1249-5p, hsa-miR-1250-3p, hsa-miR-1252-3p, hsa-miR-1252-5p, hsa-miR-1253, hsa-miR-1255a, hsa-miR-1255b-2-3p, hsa-miR-1255b-5p, hsa-miR-125a-3p, hsa-miR-125a-5p, hsa-miR-125b-5p, hsa-miR-126-3p, hsa-miR-126-5p, hsa-miR-1261, hsa-miR-1262, hsa-miR-1267, hsa-miR-1268a, hsa-miR-1268b, hsa-miR-127-3p, hsa-miR-1273h-5p, hsa-miR-1275, hsa-miR-1276,
hsa-miR-1277-5p, hsa-miR-1278, hsa-miR-128-3p, hsa-miR-1284, hsa-miR-1285-3p, hsa-miR-129-1-3p, hsa-miR-129-5p, hsa-miR-1290, hsa-miR-1292-3p, hsa-miR-1292-5p, hsa-miR-1293, hsa-miR-1294, hsa-miR-1295b-3p, hsa-miR-1296-5p, hsa-miR-1297, hsa-miR-1299, hsa-miR-1302, hsa-miR-1303, hsa-miR-1304-5p, hsa-miR-1305, hsa-miR-1307-3p, hsa-miR-130a-3p, hsa-miR-130a-5p, hsa-miR-130b-3p, hsa-miR-130b-5p,
hsa-miR-132-3p, hsa-miR-132-5p, hsa-miR-1321, hsa-miR-1323, hsa-miR-133a-5p, hsa-miR-133b, hsa-miR-1343-5p, hsa-miR-135a-5p, hsa-miR-135b-3p, hsa-miR-135b-5p, hsa-miR-136-5p, hsa-miR-137-3p, hsa-miR-138-5p, hsa-miR-139-3p, hsa-miR-139-5p, hsa-miR-140-3p, hsa-miR-140-5p, hsa-miR-141-3p, hsa-miR-141-5p, hsa-miR-142-3p, hsa-miR-142-5p, hsa-miR-143-3p, hsa-miR-143-5p, hsa-miR-144-3p, hsa-miR-145-5p,
hsa-miR-1468-3p, hsa-miR-146a-5p, hsa-miR-146b-5p, hsa-miR-1470, hsa-miR-148a-3p, hsa-miR-148b-3p, hsa-miR-149-3p, hsa-miR-149-5p, hsa-miR-150-5p, hsa-miR-151a-3p, hsa-miR-152-3p, hsa-miR-153-5p, hsa-miR-154-3p, hsa-miR-155-3p, hsa-miR-155-5p, hsa-miR-15a-3p, hsa-miR-15a-5p, hsa-miR-15b-5p, hsa-miR-16-1-3p, hsa-miR-16-5p, hsa-miR-17-3p, hsa-miR-17-5p, hsa-miR-181a-2-3p, hsa-miR-181a-5p, hsa-miR-181b-2-3p,
hsa-miR-181b-3p, hsa-miR-181b-5p, hsa-miR-181c-5p, hsa-miR-181d-5p, hsa-miR-182-5p, hsa-miR-1827, hsa-miR-183-3p, hsa-miR-183-5p, hsa-miR-185-3p, hsa-miR-185-5p, hsa-miR-186-3p, hsa-miR-186-5p, hsa-miR-187-3p, hsa-miR-187-5p, hsa-miR-188-5p, hsa-miR-18a-5p, hsa-miR-18b-3p, hsa-miR-18b-5p, hsa-miR-1908-5p, hsa-miR-1909-3p, hsa-miR-190a-3p, hsa-miR-191-5p, hsa-miR-1910-3p, hsa-miR-1910-5p, hsa-miR-1914-3p,
hsa-miR-192-3p, hsa-miR-192-5p, hsa-miR-193a-3p, hsa-miR-193b-3p, hsa-miR-194-3p, hsa-miR-195-5p, hsa-miR-196a-3p, hsa-miR-196a-5p, hsa-miR-196b-5p, hsa-miR-197-3p, hsa-miR-1976, hsa-miR-199a-3p, hsa-miR-199a-5p, hsa-miR-199b-3p, hsa-miR-19a-3p, hsa-miR-19a-5p, hsa-miR-19b-1-5p, hsa-miR-19b-2-5p, hsa-miR-19b-3p, hsa-miR-200a-3p, hsa-miR-200b-3p, hsa-miR-200c-3p, hsa-miR-200c-5p, hsa-miR-202-3p, hsa-miR-203a-3p,
hsa-miR-203a-5p, hsa-miR-204-5p, hsa-miR-205-5p, hsa-miR-2052, hsa-miR-2054, hsa-miR-206, hsa-miR-208a-3p, hsa-miR-208b-3p, hsa-miR-20a-5p, hsa-miR-20b-5p, hsa-miR-21-5p, hsa-miR-211-5p, hsa-miR-2110, hsa-miR-2114-3p, hsa-miR-2115-3p, hsa-miR-2116-3p, hsa-miR-2116-5p, hsa-miR-214-3p, hsa-miR-214-5p, hsa-miR-215-3p, hsa-miR-215-5p, hsa-miR-216a-3p, hsa-miR-216b-5p, hsa-miR-218-5p, hsa-miR-219a-2-3p,
hsa-miR-219b-3p, hsa-miR-22-5p, hsa-miR-221-3p, hsa-miR-222-3p, hsa-miR-222-5p, hsa-miR-223-3p, hsa-miR-223-5p, hsa-miR-224-3p, hsa-miR-224-5p, hsa-miR-2276-5p, hsa-miR-2277-5p, hsa-miR-2278, hsa-miR-2392, hsa-miR-23a-3p, hsa-miR-23b-3p, hsa-miR-23c, hsa-miR-24-3p, hsa-miR-2467-3p, hsa-miR-25-3p, hsa-miR-25-5p, hsa-miR-2681-5p, hsa-miR-2682-3p, hsa-miR-2682-5p, hsa-miR-26a-1-3p, hsa-miR-26a-5p,
hsa-miR-26b-3p, hsa-miR-26b-5p, hsa-miR-27a-3p, hsa-miR-27b-3p, hsa-miR-27b-5p, hsa-miR-28-5p, hsa-miR-2909, hsa-miR-296-3p, hsa-miR-296-5p, hsa-miR-297, hsa-miR-29a-3p, hsa-miR-29a-5p, hsa-miR-29b-1-5p, hsa-miR-29b-3p, hsa-miR-29c-3p, hsa-miR-301a-3p, hsa-miR-301b-3p, hsa-miR-302a-3p, hsa-miR-302a-5p, hsa-miR-302b-3p, hsa-miR-302c-3p, hsa-miR-302d-3p, hsa-miR-302e, hsa-miR-302f, hsa-miR-3064-3p,
hsa-miR-3065-3p, hsa-miR-3065-5p, hsa-miR-30a-5p, hsa-miR-30b-3p, hsa-miR-30b-5p, hsa-miR-30c-1-3p, hsa-miR-30c-2-3p, hsa-miR-30c-5p, hsa-miR-30d-5p, hsa-miR-30e-3p, hsa-miR-30e-5p, hsa-miR-31-5p, hsa-miR-3115, hsa-miR-3116, hsa-miR-3117-5p, hsa-miR-3120-3p, hsa-miR-3120-5p, hsa-miR-3121-3p, hsa-miR-3122, hsa-miR-3123, hsa-miR-3124-3p, hsa-miR-3125, hsa-miR-3127-3p, hsa-miR-3129-3p, hsa-miR-3129-5p,
hsa-miR-3133, hsa-miR-3134, hsa-miR-3135b, hsa-miR-3137, hsa-miR-3139, hsa-miR-3141, hsa-miR-3144-5p, hsa-miR-3145-3p, hsa-miR-3148, hsa-miR-3150a-3p, hsa-miR-3150b-3p, hsa-miR-3152-3p, hsa-miR-3152-5p, hsa-miR-3153, hsa-miR-3154, hsa-miR-3157-3p, hsa-miR-3157-5p, hsa-miR-3158-3p, hsa-miR-3160-3p, hsa-miR-3161, hsa-miR-3162-3p, hsa-miR-3162-5p, hsa-miR-3163, hsa-miR-3164, hsa-miR-3165,
hsa-miR-3167, hsa-miR-3170, hsa-miR-3173-3p, hsa-miR-3175, hsa-miR-3177-5p, hsa-miR-3178, hsa-miR-3179, hsa-miR-3180-5p, hsa-miR-3183, hsa-miR-3184-5p, hsa-miR-3185, hsa-miR-3187-5p, hsa-miR-3190-5p, hsa-miR-3191-3p, hsa-miR-3191-5p, hsa-miR-32-5p, hsa-miR-3200-3p, hsa-miR-3202, hsa-miR-320a-3p, hsa-miR-320b, hsa-miR-323b-3p, hsa-miR-324-3p, hsa-miR-324-5p, hsa-miR-329-3p, hsa-miR-335-3p,
hsa-miR-335-5p, hsa-miR-338-3p, hsa-miR-338-5p, hsa-miR-339-3p, hsa-miR-33a-3p, hsa-miR-33a-5p, hsa-miR-33b-5p, hsa-miR-340-5p, hsa-miR-342-3p, hsa-miR-342-5p, hsa-miR-346, hsa-miR-34a-5p, hsa-miR-34b-3p, hsa-miR-34b-5p, hsa-miR-34c-3p, hsa-miR-34c-5p, hsa-miR-3529-3p, hsa-miR-3605-5p, hsa-miR-3606-3p, hsa-miR-3609, hsa-miR-361-3p, hsa-miR-361-5p, hsa-miR-3613-3p, hsa-miR-3614-3p, hsa-miR-3614-5p,
hsa-miR-3616-5p, hsa-miR-3617-5p, hsa-miR-3619-5p, hsa-miR-362-3p, hsa-miR-362-5p, hsa-miR-3622a-3p, hsa-miR-3622b-3p, hsa-miR-3622b-5p, hsa-miR-363-3p, hsa-miR-363-5p, hsa-miR-3646, hsa-miR-3650, hsa-miR-3652, hsa-miR-3655, hsa-miR-3658, hsa-miR-365a-3p, hsa-miR-3662, hsa-miR-3664-3p, hsa-miR-3664-5p, hsa-miR-3666, hsa-miR-3667-3p, hsa-miR-367-5p, hsa-miR-3671, hsa-miR-3672, hsa-miR-3674,
hsa-miR-3675-5p, hsa-miR-3679-3p, hsa-miR-3680-3p, hsa-miR-3681-3p, hsa-miR-3682-5p, hsa-miR-3685, hsa-miR-3688-3p, hsa-miR-3688-5p, hsa-miR-3689a-3p, hsa-miR-3689b-3p, hsa-miR-3689c, hsa-miR-3689d, hsa-miR-369-3p, hsa-miR-3690, hsa-miR-3691-3p, hsa-miR-3691-5p, hsa-miR-3692-5p, hsa-miR-370-3p, hsa-miR-3714, hsa-miR-371a-5p, hsa-miR-371b-3p, hsa-miR-371b-5p, hsa-miR-372-3p, hsa-miR-372-5p, hsa-miR-373-3p,
hsa-miR-373-5p, hsa-miR-374a-3p, hsa-miR-374a-5p, hsa-miR-374b-3p, hsa-miR-374b-5p, hsa-miR-374c-5p, hsa-miR-375-3p, hsa-miR-376a-3p, hsa-miR-376b-3p, hsa-miR-377-3p, hsa-miR-377-5p, hsa-miR-378a-3p, hsa-miR-379-3p, hsa-miR-381-3p, hsa-miR-382-3p, hsa-miR-382-5p, hsa-miR-383-3p, hsa-miR-383-5p, hsa-miR-384, hsa-miR-3913-5p, hsa-miR-3914, hsa-miR-3915, hsa-miR-3916, hsa-miR-3919, hsa-miR-3920,
hsa-miR-3924, hsa-miR-3925-5p, hsa-miR-3926, hsa-miR-3927-3p, hsa-miR-3927-5p, hsa-miR-3928-3p, hsa-miR-3929, hsa-miR-3935, hsa-miR-3936, hsa-miR-3940-3p, hsa-miR-3941, hsa-miR-3942-3p, hsa-miR-3943, hsa-miR-3978, hsa-miR-409-3p, hsa-miR-409-5p, hsa-miR-410-3p, hsa-miR-411-5p, hsa-miR-412-3p, hsa-miR-421, hsa-miR-423-3p, hsa-miR-423-5p, hsa-miR-424-5p, hsa-miR-425-5p, hsa-miR-4252,
hsa-miR-4253, hsa-miR-4254, hsa-miR-4255, hsa-miR-4257, hsa-miR-4260, hsa-miR-4261, hsa-miR-4262, hsa-miR-4270, hsa-miR-4271, hsa-miR-4272, hsa-miR-4278, hsa-miR-4279, hsa-miR-4280, hsa-miR-4282, hsa-miR-4283, hsa-miR-4284, hsa-miR-4286, hsa-miR-4287, hsa-miR-4288, hsa-miR-429, hsa-miR-4294, hsa-miR-4295, hsa-miR-4297, hsa-miR-4298, hsa-miR-4300,
hsa-miR-4301, hsa-miR-4303, hsa-miR-4304, hsa-miR-4306, hsa-miR-4307, hsa-miR-4311, hsa-miR-4316, hsa-miR-4320, hsa-miR-4324, hsa-miR-4325, hsa-miR-4328, hsa-miR-433-3p, hsa-miR-4420, hsa-miR-4423-5p, hsa-miR-4424, hsa-miR-4426, hsa-miR-4430, hsa-miR-4433a-3p, hsa-miR-4434, hsa-miR-4436a, hsa-miR-4436b-3p, hsa-miR-4438, hsa-miR-4441, hsa-miR-4446-3p, hsa-miR-4447,
hsa-miR-4450, hsa-miR-4452, hsa-miR-4454, hsa-miR-4455, hsa-miR-4458, hsa-miR-4464, hsa-miR-4465, hsa-miR-4468, hsa-miR-4469, hsa-miR-4471, hsa-miR-4472, hsa-miR-4477a, hsa-miR-4478, hsa-miR-4480, hsa-miR-4482-3p, hsa-miR-4483, hsa-miR-4489, hsa-miR-4494, hsa-miR-449a, hsa-miR-449b-3p, hsa-miR-449b-5p, hsa-miR-449c-5p, hsa-miR-4500, hsa-miR-450a-1-3p, hsa-miR-450a-2-3p,
hsa-miR-450b-5p, hsa-miR-4510, hsa-miR-4514, hsa-miR-4516, hsa-miR-4519, hsa-miR-451a, hsa-miR-452-5p, hsa-miR-4522, hsa-miR-4524a-3p, hsa-miR-4524a-5p, hsa-miR-4524b-3p, hsa-miR-4524b-5p, hsa-miR-4525, hsa-miR-4530, hsa-miR-4531, hsa-miR-4533, hsa-miR-4534, hsa-miR-4537, hsa-miR-454-3p, hsa-miR-454-5p, hsa-miR-455-3p, hsa-miR-4632-5p, hsa-miR-4635, hsa-miR-4638-5p, hsa-miR-4639-3p,
hsa-miR-4640-5p, hsa-miR-4641, hsa-miR-4643, hsa-miR-4644, hsa-miR-4647, hsa-miR-4648, hsa-miR-4649-3p, hsa-miR-4651, hsa-miR-4652-5p, hsa-miR-4653-3p, hsa-miR-4659a-3p, hsa-miR-4659b-3p, hsa-miR-466, hsa-miR-4662a-5p, hsa-miR-4662b, hsa-miR-4664-5p, hsa-miR-4665-5p, hsa-miR-4666a-5p, hsa-miR-4666b, hsa-miR-4667-3p, hsa-miR-4668-3p, hsa-miR-4668-5p, hsa-miR-4670-3p, hsa-miR-4672, hsa-miR-4675,
hsa-miR-4676-5p, hsa-miR-4677-3p, hsa-miR-4677-5p, hsa-miR-4678, hsa-miR-4679, hsa-miR-4680-3p, hsa-miR-4680-5p, hsa-miR-4685-3p, hsa-miR-4685-5p, hsa-miR-4688, hsa-miR-4689, hsa-miR-4690-3p, hsa-miR-4691-3p, hsa-miR-4691-5p, hsa-miR-4692, hsa-miR-4693-3p, hsa-miR-4694-3p, hsa-miR-4694-5p, hsa-miR-4695-3p, hsa-miR-4695-5p, hsa-miR-4698, hsa-miR-4701-3p, hsa-miR-4701-5p, hsa-miR-4703-3p, hsa-miR-4704-3p,
hsa-miR-4707-3p, hsa-miR-4707-5p, hsa-miR-4708-5p, hsa-miR-4709-3p, hsa-miR-4710, hsa-miR-4712-3p, hsa-miR-4713-5p, hsa-miR-4715-3p, hsa-miR-4716-3p, hsa-miR-4717-5p, hsa-miR-4719, hsa-miR-4720-3p, hsa-miR-4722-5p, hsa-miR-4723-3p, hsa-miR-4723-5p, hsa-miR-4724-3p, hsa-miR-4724-5p, hsa-miR-4725-3p, hsa-miR-4726-5p, hsa-miR-4728-5p, hsa-miR-4729, hsa-miR-4731-3p, hsa-miR-4731-5p, hsa-miR-4732-5p, hsa-miR-4733-3p,
hsa-miR-4735-3p, hsa-miR-4735-5p, hsa-miR-4738-3p, hsa-miR-4739, hsa-miR-4741, hsa-miR-4743-3p, hsa-miR-4747-5p, hsa-miR-4748, hsa-miR-4751, hsa-miR-4753-3p, hsa-miR-4755-3p, hsa-miR-4756-3p, hsa-miR-4756-5p, hsa-miR-4761-3p, hsa-miR-4761-5p, hsa-miR-4762-5p, hsa-miR-4768-3p, hsa-miR-4769-3p, hsa-miR-4770, hsa-miR-4772-3p, hsa-miR-4773, hsa-miR-4774-3p, hsa-miR-4775, hsa-miR-4776-3p, hsa-miR-4777-5p,
hsa-miR-4778-3p, hsa-miR-4783-5p, hsa-miR-4784, hsa-miR-4789-3p, hsa-miR-4789-5p, hsa-miR-4793-3p, hsa-miR-4793-5p, hsa-miR-4795-3p, hsa-miR-4795-5p, hsa-miR-4796-3p, hsa-miR-4797-5p, hsa-miR-4798-5p, hsa-miR-4801, hsa-miR-4802-5p, hsa-miR-4803, hsa-miR-4804-3p, hsa-miR-483-5p, hsa-miR-484, hsa-miR-485-5p, hsa-miR-486-3p, hsa-miR-487a-3p, hsa-miR-488-5p, hsa-miR-490-5p, hsa-miR-491-5p, hsa-miR-493-5p,
hsa-miR-494-3p, hsa-miR-495-3p, hsa-miR-496, hsa-miR-497-3p, hsa-miR-497-5p, hsa-miR-498-5p, hsa-miR-499a-3p, hsa-miR-499a-5p, hsa-miR-499b-3p, hsa-miR-499b-5p, hsa-miR-5000-3p, hsa-miR-5000-5p, hsa-miR-5001-3p, hsa-miR-5002-5p, hsa-miR-5003-5p, hsa-miR-5004-3p, hsa-miR-5008-5p, hsa-miR-500a-3p, hsa-miR-500a-5p, hsa-miR-500b-5p, hsa-miR-501-5p, hsa-miR-5010-5p, hsa-miR-5011-3p, hsa-miR-5011-5p, hsa-miR-502-5p,
hsa-miR-503-3p, hsa-miR-503-5p, hsa-miR-504-3p, hsa-miR-505-3p, hsa-miR-505-5p, hsa-miR-507, hsa-miR-508-3p, hsa-miR-508-5p, hsa-miR-5087, hsa-miR-5088-3p, hsa-miR-5088-5p, hsa-miR-5089-3p, hsa-miR-5089-5p, hsa-miR-5093, hsa-miR-510-5p, hsa-miR-511-3p, hsa-miR-511-5p, hsa-miR-512-3p, hsa-miR-512-5p, hsa-miR-513a-3p, hsa-miR-513a-5p, hsa-miR-513b-5p, hsa-miR-513c-3p, hsa-miR-513c-5p, hsa-miR-514b-5p,
hsa-miR-5186, hsa-miR-5187-5p, hsa-miR-5189-5p, hsa-miR-518a-5p, hsa-miR-518d-5p, hsa-miR-518e-5p, hsa-miR-518f-5p, hsa-miR-5190, hsa-miR-5192, hsa-miR-5194, hsa-miR-5196-3p, hsa-miR-5196-5p, hsa-miR-5197-3p, hsa-miR-519a-3p, hsa-miR-519a-5p, hsa-miR-519b-3p, hsa-miR-519b-5p, hsa-miR-519c-3p, hsa-miR-519c-5p, hsa-miR-519d-3p, hsa-miR-519d-5p, hsa-miR-520a-3p, hsa-miR-520a-5p, hsa-miR-520b-3p, hsa-miR-520c-3p,
hsa-miR-520c-5p, hsa-miR-520d-3p, hsa-miR-520e-3p, hsa-miR-520g-3p, hsa-miR-520g-5p, hsa-miR-520h, hsa-miR-522-3p, hsa-miR-522-5p, hsa-miR-523-5p, hsa-miR-524-5p, hsa-miR-525-5p, hsa-miR-526a-5p, hsa-miR-526b-3p, hsa-miR-527, hsa-miR-532-3p, hsa-miR-532-5p, hsa-miR-542-3p, hsa-miR-543, hsa-miR-544b, hsa-miR-545-3p, hsa-miR-548a-5p, hsa-miR-548ab, hsa-miR-548ad-5p, hsa-miR-548ae-3p, hsa-miR-548ae-5p,
hsa-miR-548ah-3p, hsa-miR-548ah-5p, hsa-miR-548aj-3p, hsa-miR-548aj-5p, hsa-miR-548ak, hsa-miR-548am-3p, hsa-miR-548am-5p, hsa-miR-548ap-5p, hsa-miR-548aq-3p, hsa-miR-548aq-5p, hsa-miR-548ar-5p, hsa-miR-548as-5p, hsa-miR-548au-3p, hsa-miR-548au-5p, hsa-miR-548av-5p, hsa-miR-548aw, hsa-miR-548ay-5p, hsa-miR-548az-5p, hsa-miR-548b-5p, hsa-miR-548bb-5p, hsa-miR-548c-3p, hsa-miR-548c-5p, hsa-miR-548d-5p, hsa-miR-548e-5p, hsa-miR-548f-5p,
hsa-miR-548g-5p, hsa-miR-548h-5p, hsa-miR-548i, hsa-miR-548j-3p, hsa-miR-548j-5p, hsa-miR-548k, hsa-miR-548l, hsa-miR-548m, hsa-miR-548n, hsa-miR-548o-5p, hsa-miR-548s, hsa-miR-548t-5p, hsa-miR-548u, hsa-miR-548v, hsa-miR-548w, hsa-miR-548x-3p, hsa-miR-548x-5p, hsa-miR-548y, hsa-miR-550a-3p, hsa-miR-550b-2-5p, hsa-miR-552-5p, hsa-miR-557, hsa-miR-5571-5p, hsa-miR-5572, hsa-miR-558,
hsa-miR-5580-3p, hsa-miR-5581-3p, hsa-miR-5581-5p, hsa-miR-5582-3p, hsa-miR-5582-5p, hsa-miR-5583-5p, hsa-miR-5586-3p, hsa-miR-5586-5p, hsa-miR-5589-3p, hsa-miR-5589-5p, hsa-miR-559, hsa-miR-5590-3p, hsa-miR-5590-5p, hsa-miR-5591-5p, hsa-miR-561-3p, hsa-miR-562, hsa-miR-567, hsa-miR-5681b, hsa-miR-5682, hsa-miR-5683, hsa-miR-5685, hsa-miR-5688, hsa-miR-5692a, hsa-miR-5692b, hsa-miR-5692c,
hsa-miR-5693, hsa-miR-5696, hsa-miR-5697, hsa-miR-5698, hsa-miR-5700, hsa-miR-5703, hsa-miR-5704, hsa-miR-573, hsa-miR-574-5p, hsa-miR-575, hsa-miR-577, hsa-miR-578, hsa-miR-579-3p, hsa-miR-580-5p, hsa-miR-582-5p, hsa-miR-583, hsa-miR-584-5p, hsa-miR-585-3p, hsa-miR-585-5p, hsa-miR-586, hsa-miR-588, hsa-miR-589-5p, hsa-miR-590-3p, hsa-miR-591, hsa-miR-599,
hsa-miR-600, hsa-miR-603, hsa-miR-604, hsa-miR-605-3p, hsa-miR-605-5p, hsa-miR-607, hsa-miR-6071, hsa-miR-6073, hsa-miR-6076, hsa-miR-6077, hsa-miR-608, hsa-miR-6081, hsa-miR-6083, hsa-miR-6085, hsa-miR-6086, hsa-miR-6088, hsa-miR-6090, hsa-miR-610, hsa-miR-612, hsa-miR-6124, hsa-miR-6125, hsa-miR-6127, hsa-miR-6128, hsa-miR-6129, hsa-miR-613,
hsa-miR-6130, hsa-miR-6132, hsa-miR-6133, hsa-miR-6134, hsa-miR-615-3p, hsa-miR-616-3p, hsa-miR-616-5p, hsa-miR-6165, hsa-miR-619-5p, hsa-miR-622, hsa-miR-625-5p, hsa-miR-626, hsa-miR-627-5p, hsa-miR-629-3p, hsa-miR-632, hsa-miR-633, hsa-miR-634, hsa-miR-641, hsa-miR-642a-5p, hsa-miR-642b-5p, hsa-miR-643, hsa-miR-644a, hsa-miR-646, hsa-miR-647, hsa-miR-6499-3p,
hsa-miR-6500-3p, hsa-miR-6501-5p, hsa-miR-6504-3p, hsa-miR-6506-5p, hsa-miR-6507-5p, hsa-miR-6508-3p, hsa-miR-651-3p, hsa-miR-6510-5p, hsa-miR-6511a-5p, hsa-miR-6512-3p, hsa-miR-6513-5p, hsa-miR-6514-3p, hsa-miR-6514-5p, hsa-miR-6516-5p, hsa-miR-655-3p, hsa-miR-655-5p, hsa-miR-656-3p, hsa-miR-658, hsa-miR-660-3p, hsa-miR-661, hsa-miR-662, hsa-miR-663a, hsa-miR-664a-3p, hsa-miR-664b-3p, hsa-miR-665,
hsa-miR-668-3p, hsa-miR-6715a-3p, hsa-miR-6716-5p, hsa-miR-6720-3p, hsa-miR-6720-5p, hsa-miR-6722-3p, hsa-miR-6726-5p, hsa-miR-6728-3p, hsa-miR-6731-5p, hsa-miR-6732-5p, hsa-miR-6733-5p, hsa-miR-6734-3p, hsa-miR-6734-5p, hsa-miR-6735-3p, hsa-miR-6735-5p, hsa-miR-6736-5p, hsa-miR-6737-5p, hsa-miR-6738-5p, hsa-miR-6739-5p, hsa-miR-6740-3p, hsa-miR-6741-3p, hsa-miR-6741-5p, hsa-miR-6742-3p, hsa-miR-6743-5p, hsa-miR-6745,
hsa-miR-6746-5p, hsa-miR-6747-5p, hsa-miR-6748-5p, hsa-miR-6751-3p, hsa-miR-6753-5p, hsa-miR-6754-3p, hsa-miR-6754-5p, hsa-miR-6755-3p, hsa-miR-6756-3p, hsa-miR-6756-5p, hsa-miR-6757-3p, hsa-miR-6758-5p, hsa-miR-6759-3p, hsa-miR-6760-3p, hsa-miR-6760-5p, hsa-miR-6762-3p, hsa-miR-6763-5p, hsa-miR-6765-3p, hsa-miR-6765-5p, hsa-miR-6766-5p, hsa-miR-6769a-5p, hsa-miR-6769b-3p, hsa-miR-6769b-5p, hsa-miR-6770-5p, hsa-miR-6771-5p,
hsa-miR-6773-3p, hsa-miR-6776-3p, hsa-miR-6776-5p, hsa-miR-6777-3p, hsa-miR-6778-3p, hsa-miR-6778-5p, hsa-miR-6779-5p, hsa-miR-6780a-5p, hsa-miR-6780b-5p, hsa-miR-6781-3p, hsa-miR-6782-5p, hsa-miR-6783-5p, hsa-miR-6785-5p, hsa-miR-6786-3p, hsa-miR-6786-5p, hsa-miR-6787-3p, hsa-miR-6787-5p, hsa-miR-6788-5p, hsa-miR-6789-3p, hsa-miR-6789-5p, hsa-miR-6791-3p, hsa-miR-6792-3p, hsa-miR-6792-5p, hsa-miR-6794-5p, hsa-miR-6795-3p,
hsa-miR-6795-5p, hsa-miR-6797-3p, hsa-miR-6797-5p, hsa-miR-6798-3p, hsa-miR-6798-5p, hsa-miR-6799-5p, hsa-miR-6804-5p, hsa-miR-6805-5p, hsa-miR-6807-5p, hsa-miR-6808-3p, hsa-miR-6808-5p, hsa-miR-6810-5p, hsa-miR-6811-3p, hsa-miR-6812-3p, hsa-miR-6812-5p, hsa-miR-6813-3p, hsa-miR-6813-5p, hsa-miR-6814-5p, hsa-miR-6816-3p, hsa-miR-6817-3p, hsa-miR-6817-5p, hsa-miR-6819-5p, hsa-miR-6820-3p, hsa-miR-6821-3p, hsa-miR-6821-5p,
hsa-miR-6823-3p, hsa-miR-6824-5p, hsa-miR-6825-5p, hsa-miR-6826-3p, hsa-miR-6827-5p, hsa-miR-6829-3p, hsa-miR-6831-3p, hsa-miR-6831-5p, hsa-miR-6832-5p, hsa-miR-6836-3p, hsa-miR-6836-5p, hsa-miR-6837-3p, hsa-miR-6837-5p, hsa-miR-6838-5p, hsa-miR-6842-3p, hsa-miR-6845-3p, hsa-miR-6846-3p, hsa-miR-6846-5p, hsa-miR-6847-3p, hsa-miR-6847-5p, hsa-miR-6848-5p, hsa-miR-6849-3p, hsa-miR-6851-3p, hsa-miR-6851-5p, hsa-miR-6853-5p,
hsa-miR-6854-3p, hsa-miR-6855-5p, hsa-miR-6856-5p, hsa-miR-6857-5p, hsa-miR-6858-3p, hsa-miR-6858-5p, hsa-miR-6859-3p, hsa-miR-6859-5p, hsa-miR-6860, hsa-miR-6861-3p, hsa-miR-6862-5p, hsa-miR-6864-3p, hsa-miR-6866-5p, hsa-miR-6867-3p, hsa-miR-6867-5p, hsa-miR-6868-3p, hsa-miR-6869-3p, hsa-miR-6869-5p, hsa-miR-6870-5p, hsa-miR-6871-3p, hsa-miR-6872-3p, hsa-miR-6873-3p, hsa-miR-6873-5p, hsa-miR-6875-3p, hsa-miR-6876-3p,
hsa-miR-6878-5p, hsa-miR-6879-5p, hsa-miR-6880-5p, hsa-miR-6883-3p, hsa-miR-6883-5p, hsa-miR-6884-5p, hsa-miR-6885-3p, hsa-miR-6886-3p, hsa-miR-6887-3p, hsa-miR-6887-5p, hsa-miR-6888-3p, hsa-miR-6888-5p, hsa-miR-6891-5p, hsa-miR-6892-3p, hsa-miR-6893-3p, hsa-miR-6893-5p, hsa-miR-6894-5p, hsa-miR-7-1-3p, hsa-miR-7-2-3p, hsa-miR-7-5p, hsa-miR-708-5p, hsa-miR-7106-5p, hsa-miR-7107-5p, hsa-miR-7109-5p, hsa-miR-7110-3p,
hsa-miR-7111-3p, hsa-miR-7111-5p, hsa-miR-7113-3p, hsa-miR-7113-5p, hsa-miR-7151-3p, hsa-miR-7154-5p, hsa-miR-7159-3p, hsa-miR-7160-5p, hsa-miR-7161-5p, hsa-miR-7162-3p, hsa-miR-744-3p, hsa-miR-744-5p, hsa-miR-7515, hsa-miR-759, hsa-miR-760, hsa-miR-761, hsa-miR-764, hsa-miR-765, hsa-miR-766-3p, hsa-miR-766-5p, hsa-miR-767-5p, hsa-miR-769-5p, hsa-miR-770-5p, hsa-miR-7703, hsa-miR-7843-5p,
hsa-miR-7847-3p, hsa-miR-7854-3p, hsa-miR-7855-5p, hsa-miR-7973, hsa-miR-7977, hsa-miR-8054, hsa-miR-8055, hsa-miR-8056, hsa-miR-8059, hsa-miR-8060, hsa-miR-8063, hsa-miR-8064, hsa-miR-8076, hsa-miR-8079, hsa-miR-8080, hsa-miR-8081, hsa-miR-8082, hsa-miR-8083, hsa-miR-8084, hsa-miR-8085, hsa-miR-8087, hsa-miR-8485, hsa-miR-873-3p, hsa-miR-875-3p, hsa-miR-875-5p,
hsa-miR-876-5p, hsa-miR-877-3p, hsa-miR-877-5p, hsa-miR-885-3p, hsa-miR-885-5p, hsa-miR-887-3p, hsa-miR-887-5p, hsa-miR-888-5p, hsa-miR-889-3p, hsa-miR-891a-3p, hsa-miR-891a-5p, hsa-miR-892b, hsa-miR-9-3p, hsa-miR-9-5p, hsa-miR-920, hsa-miR-922, hsa-miR-92a-1-5p, hsa-miR-92a-2-5p, hsa-miR-92a-3p, hsa-miR-92b-3p, hsa-miR-93-3p, hsa-miR-93-5p, hsa-miR-936, hsa-miR-937-5p, hsa-miR-939-3p,
hsa-miR-939-5p, hsa-miR-940, hsa-miR-942-3p, hsa-miR-942-5p, hsa-miR-96-5p, hsa-miR-98-3p, hsa-miR-98-5p, hsa-miR-99a-5p, hsa-miR-99b-3p

microRNA set: IL-17 signaling pathway
